microRNA set: GO0032934 sterol binding
Species: Mus musculus
Database: miEAA, miRWalk GO mature

microRNAs (2):
mmu-miR-17-5p, mmu-miR-30e-5p
